# GOBP_FATTY_ACID_METABOLIC_PROCESS

Organism: Mus musculus
Source: MSigDB 2026.2.Mm, GO biological process

fatty acid metabolic process

Members (470):
Cyp1b1 Prkaa1 Cyp4a10 Akt2 Ephx1 Fabp1 Cyp2c38 Ces2a C1qtnf2 Ppard Aig1 Adh4 Ceacam1 Apoc1 Abcd4 Hao2 Ilvbl Acot4 Erfe Ephx2 Aldh1l2 Akr1c12 Auh Dgat2 Acsm5
Sirt4 Cyp4a12a Pnliprp2 Hnf4a Plin5 Akr1c13 Cyp2j12 Nme2 Cygb Slc25a17 Tysnd1 Acadvl Agt Cyp2u1 Slc27a1 Acsbg2 Hpgd Acsm2 Plin3 Ptges3 Mapk14 Ndufs6 Pgk1 Fads2 Cyp2b10
Fmo1 Arv1 Adh5 Cyp2c29 Echdc1 Gpihbp1 Fabp4 Cyp2b23 Ech1 Tnfrsf1a Acsm3 Ptgr2 Mcrip2 Cyp4f14 Pccb Gstm2 Lep Sgpl1 Cryl1 Mif Kat2b Pex2 Bdh2 Gcdh Mgll
Decr2 Kif12 Hacd1 Cyp2c70 Acad11 Gstp3 Aloxe3 Pnpla8 Cyp2f2 Adipor1 Gpat4 Akr1c20 Nme1 Apoc2 Sphk1 Avp Trib3 Gsta1 Apoa5 Acot7 Elovl5 Acsl3 Acox1 Sigmar1 Ehhadh
Acsm4 Slc45a3 Acot11 Eci1 Fads6 Ucp3 Ceacam2 Ptges Pla2g10 Hadhb Cyp2c54 Plaa Elovl2 Akr1cl Acox2 Ptgis Ltc4s Ubr4 Obp2a Cyp2a12 Pex7 Acsl4 Pnliprp1 Acbd7 Irs2
Hacl1 Qki Crat Trex1 Mcat Brca1 Ces2h Pdp1 Comt C1qtnf9 Acaa2 Apoc3 Lipe Lipt2 Mtln Ces1d Cyp2c68 Lpin3 Cyp1a2 Cd74 Fads3 Acot2 Cpt2 Cyp2t4 Ptgr1
Tpk1 Mapk9 Scd1 Hacd4 Acox3 Cyp2e1 Cp Fmo2 Abhd2 Alox15 Aoah Cyp2a4 Hsd17b12 Ppargc1a Dbil5 Cyp4a12b Baat Hacd2 Slc27a4 Cyp4a30b Etfdh Tecrl Cyp4b1 Ndufab1 Cop1
Scap Elovl3 Anxa1 Abcd1 Avpr1a Erlin1 Por Ahr Sco1 Akr1c6 Acot5 Cyp4a32 Cyp2j8 Elovl6 Phyh Akr1b1 Srebf1 Gstm1 Acadl Lpin2 Elovl7 Hnf1a Eif6 Cyp4a14 Cpt1a
Hsd17b10 Asah1 Decr1 Lias Pla2g1b Ccdc93 Cyp2c23 Hadh Pdk4 Cyp4f15 Angptl3 Klhl25 Pex5 Pnlip Abcc9 Pibf1 Ces2g Ces1b Elovl1 Ces1c Dld Etfbkmt Plp1 Acsbg3 Cyp2s1
Prxl2b Insig1 Ggt5 Blvra Echdc3 Eif2ak3 Adh7 Cyp2c67 Mlycd Acat1 Pla2g4a Acsf3 Mir199a-2 Hacd3 Daglb Wdtc1 Enpp1 Ptgs2 Acly Appl2 Pparg Pla2g4d Alox12b Acsl6 Pam
Mid1ip1 Pdpn Acss2 Cyp2j13 Ptges3l Cyp2d10 Alkbh7 Acaa1a Ptges2 Gk Adipor2 Twist1 Alox12e Cyp2c55 Gpam Acaa1b Ces1h Ces2b Acads Cyp4v3 Fabp3 Abcb11 Ces2c Eci2 Rgn
Olah Acbd5 Acad10 Acsl5 Hadha Prkag2 Pecr Ces1g Ins2 Acot12 Snca Cyp2j11 Dgat1 Pla2g4f Fabp2 Akr1b7 Cyp2d34 Cyp4a29 Acad12 Cyp2d22 Edn2 Faah Pnpla3 Acot8 Il1b
Ptgds Cyp2c65 Gpx4 Acot6 Pdk1 Fads1 Cyp2d11 Erlin2 Adtrp Dagla Acadsb Cyp4f18 Sirt1 Slc27a6 Ivd Edn1 Ces2f Them4 Slc27a3 Nfe2l1 Acot1 Etfb Cyp2c50 Scd2 Lpin1
Cbr4 Echdc2 Gdf15 Akt1 Pdk3 Filip1l Mgst3 Atp6v1b1 Acot3 Abcd2 Fasn Alox12 Oxsm Tnxb Pla2g3 Ncor1 Prkar2b Ccdc92 Cyp2c40 Gstp2 Crot Sirt2 Cyp7a1 Lipc Dcaf5
Acnat1 Cyp2c39 Cyp2j5 Hpgds Bckdk Gip Cthrc1 Echs1 Irs1 Asah2 Lonp2 Ces1a Lipa Armc5 Acss1 Gstm7 Apoe Peds1 Abhd3 Hsd17b8 Acadm Sesn2 Mtor Acsbg1 Adipoq
Acsl1 Tecr Ces1f Pdpr Dbi Ankrd26 Ankrd23 Cyp2b9 Acot9 Mlxipl Cyp2a5 Abcd3 Cyp2d26 Fmo4 Cyp2j6 Apoa4 Akr1c21 Hao1 Cyp2b19 Amacr Akr1c19 Ptgs1 Mfsd2a Tmem135 Acsm1
Alox5ap Alox8 Ghsr Slc22a13 Aasdh Ces1e Pm20d1 Ins1 Ces2e Cyp2j7 Cyp2j9 Cyb5a Scd3 Cnr1 Tbxas1 Nr1h2 Alox5 Myo5a Slc27a5 Angptl4 Cyp2d9 Fabp5 Mecr Acad9 Cyp1a1
Acoxl Cd36 Ccdc3 Ppara Fads2b Insig2 Acaca Elovl4 Nucb2 Naaa Lipg Pex13 Cpt1c Sox9 Nr1h3 Scd4 Cyp4a31 Cyp2c69 Slc27a2 Cyp2c66 Per2 Lpl Mir214 Scp2 Gstp1
Cpt1b Akr1c14 Akr1c18 Pla2g2f Pank2 Pdk2 Cav1 Lpgat1 Fa2h Etfa Eci3 Acat2 Acnat2 Acacb Gpx1 Cyp2c37 Acsf2 Gstm4 Hsd17b4 Cyp4f40

Exact source: GO:0006631
